LMBRD2 (Homo sapiens): relations recorded in curated interaction databases

LMBRD2 interacts with AP2M1 (IntAct/BioGRID) [PMID 30021884]; AQP3 (BioGRID) [PMID 33961781]; ARSF (BioGRID) [PMID 33961781]; BSCL2 (BioGRID) [PMID 33961781]; C5AR1 (BioGRID) [PMID 33961781]; C5AR2 (IntAct/BioGRID) [PMID 28514442, 33961781]; CACNG6 (BioGRID) [PMID 33961781]; CCR6 (BioGRID) [PMID 33961781]; CFTR (IntAct) [PMID 26618866]; CLEC2D (BioGRID) [PMID 33961781]; CMTM5 (BioGRID) [PMID 33961781]; CRELD1 (BioGRID) [PMID 33961781]; CXCR4 (BioGRID) [PMID 33961781]; DCAF15 (IntAct/BioGRID) [PMID 26186194, 28514442]; ERGIC3 (IntAct/BioGRID) [PMID 26186194, 28514442, 33961781]; FPR1 (BioGRID) [PMID 33961781]; FPR2 (IntAct/BioGRID) [PMID 28514442, 33961781]; GCGR (BioGRID) [PMID 33961781]; GNAI2 (IntAct/BioGRID) [PMID 26186194, 28514442, 33961781]; GPR12 (BioGRID) [PMID 33961781]; GPR151 (BioGRID) [PMID 33961781]; GPR17 (BioGRID) [PMID 33961781]; GPR182 (BioGRID) [PMID 33961781]; GRPR (IntAct/BioGRID) [PMID 28514442, 33961781]; HCRTR2 (BioGRID) [PMID 33961781].
LMBRD2 interacts with HCST (BioGRID) [PMID 33961781]; HTR2C (IntAct/BioGRID) [PMID 28514442, 33961781]; KLRD1 (BioGRID) [PMID 33961781]; LAMP5 (BioGRID) [PMID 33961781]; LAMTOR1 (BioGRID) [PMID 34079125]; LPAR4 (IntAct/BioGRID) [PMID 28514442, 33961781]; LPAR6 (IntAct/BioGRID) [PMID 26186194, 28514442, 33961781]; LRRC25 (BioGRID) [PMID 33961781]; MAGEA8 (BioGRID) [PMID 33961781]; NIPAL1 (BioGRID) [PMID 33961781]; NTSR1 (BioGRID) [PMID 33961781]; OPRL1 (BioGRID) [PMID 33961781]; OPRM1 (IntAct/BioGRID) [PMID 28514442, 33961781]; ORAI1 (BioGRID) [PMID 33961781]; P2RY10 (BioGRID) [PMID 33961781]; PDCD1 (BioGRID) [PMID 33961781]; PIGN (BioGRID) [PMID 33961781]; PLD3 (BioGRID) [PMID 35007762]; PLEKHA4 (BioGRID) [PMID 31091453]; SLC15A3 (IntAct/BioGRID) [PMID 30833792]; SLC22A15 (BioGRID) [PMID 33961781]; SLC22A4 (BioGRID) [PMID 33961781]; SLC26A6 (BioGRID) [PMID 33961781]; SLC2A5 (IntAct/BioGRID) [PMID 28514442, 33961781]; SNX27 (BioGRID) [PMID 34315543].
LMBRD2 interacts with SPACA1 (IntAct/BioGRID) [PMID 26186194, 28514442, 33961781]; TACR1 (IntAct/BioGRID) [PMID 28514442, 33961781]; TACR3 (BioGRID) [PMID 33961781]; TGOLN2 (BioGRID) [PMID 35696571]; TMEM59 (BioGRID) [PMID 33961781]; TP53 (BioGRID) [PMID 32807901]; TTYH1 (BioGRID) [PMID 33961781]; UNC93B1 (IntAct/BioGRID) [PMID 30833792]; VIPR2 (IntAct/BioGRID) [PMID 28514442, 33961781]; VIRMA (BioGRID) [PMID 29507755].